# IRE1-TRAF2-ASK1 complex

Organism: Xenopus tropicalis
Source: Gene Ontology annotations
Aspect: cellular component
Evidence codes: IBA biological aspect of ancestor; IEA electronic annotation

A protein complex of the endoplasmic reticulum membrane that consists of IRE1 (Inositol-requiring enzyme-1), TRAF2 (TNF receptor-associated factor 2) and ASK1 (Apoptosis signal-regulating kinase 1, a MAP3K).

Genes annotated directly (3):
- ern1 (endoplasmic reticulum to nucleus signaling 1): part of, IBA
- ern2 (endoplasmic reticulum to nucleus signaling 2): part of, IBA
- traf2 (TNF receptor associated factor 2): part of, IEA; IBA

Identifier: GO:1990604
Parent terms: is a membrane protein complex; is a endoplasmic reticulum protein-containing complex; part of endoplasmic reticulum membrane
